Organism: Mus musculus
Source: miEAA, miRWalk GO mature

microRNAs (43):
- mmu-let-7b-5p
- mmu-miR-103-3p
- mmu-miR-122-5p
- mmu-miR-124-3p
- mmu-miR-126a-3p
- mmu-miR-126a-5p
- mmu-miR-128-3p
- mmu-miR-136-5p
- mmu-miR-137-3p
- mmu-miR-140-5p
- mmu-miR-146a-5p
- mmu-miR-149-5p
- mmu-miR-155-5p
- mmu-miR-15a-5p
- mmu-miR-16-5p
- mmu-miR-17-5p
- mmu-miR-181a-5p
- mmu-miR-18a-5p
- mmu-miR-199a-3p
- mmu-miR-19b-3p
- mmu-miR-200a-3p
- mmu-miR-218-5p
- mmu-miR-223-3p
- mmu-miR-23b-3p
- mmu-miR-24-3p
- mmu-miR-26a-5p
- mmu-miR-27a-3p
- mmu-miR-27b-3p
- mmu-miR-301b-3p
- mmu-miR-30c-5p
- mmu-miR-324-3p
- mmu-miR-340-5p
- mmu-miR-34a-5p
- mmu-miR-34b-5p
- mmu-miR-375-3p
- mmu-miR-425-5p
- mmu-miR-449a-5p
- mmu-miR-495-3p
- mmu-miR-541-5p
- mmu-miR-758-3p
- mmu-miR-7b-5p
- mmu-miR-9-5p
- mmu-miR-93-5p

microRNA set: GO0001889 liver development
